regulation of neurotransmitter uptake (GO:0051580)
Mus musculus, miEAA, GO Annotations indirect mature

microRNAs (7):
- mmu-let-7d-5p
- mmu-miR-124-3p
- mmu-miR-297a-5p
- mmu-miR-324-3p
- mmu-miR-363-5p
- mmu-miR-541-5p
- mmu-miR-9-5p
